SMYD3 (SET and MYND domain containing 3)
Homo sapiens, ChEA3 tissue library, urinary

Content: genes co-expressed with the factor in samples of this tissue

Co-expressed genes (299):
COP1, RPS6KC1, CAMKMT, ANKAR, NEK11, APLF, AC026348.1, LARP1B, RP1-224A6.8, RP11-115A14.1, PMS1, MYNN, USP48, EXOC1, RP1-21O18.3, CHCHD4P5, GGNBP1, KLHL27, BTBD8, CTB-179I1.3, CATSPERE, POGLUT1, PHOSPHO2, SPATA6, AC112229.1,
AC023271.1, MARK2P4, RPL7P7, NFXL1, GPR52, HDAC1P2, SWT1, TSPYL6, RP11-330C7.3, RP11-271C24.3, RP11-744O11.2, PIGF, GORAB, ANAPC4, RP11-46A10.8, TRIT1, RP11-553D4.2, RP11-225N10.3, RP11-216N14.7, MAB21L2, RP11-315D13.1, PDCD10, CYP4Z1, RPL12P20, MRPS10P2,
EEF1B2P8, TXNRD3, YBX1P7, AC006461.2, RP1-102G20.2, RWDD3, AC104058.1, RP11-475E11.2, NDUFAF4P4, PHTF1, C1orf105, AC069063.2, HSPE1P13, RP4-591B8.2, RP11-775J23.2, RP11-537E18.1, CDC73, RP11-201O14.1, OR7A19P, TIGD2, EEF1A1P32, RPL31P20, ILF2P1, AC018463.4, CLHC1,
RPL17P11, TMEM234, RP11-430L17.1, FIP1L1, NEMP2, RP11-568G11.4, RPL17P17, RP11-203F10.6, SPAG16, SPDYA, RP11-479F13.1, ARFIP1, MAN1A2, HSPE1P27, RPSAP16, NIPA2P2, AC114812.9, AC019070.1, AC074367.1, TRNT1, EDDM3CP, PRSS48, GAPDHP39, MIER1, RP11-366M4.11,
AC097721.1, AC024067.1, PTPN2P1, RP11-378J18.6, CYCSP4, AC073069.2, CEP70, SLC25A39P1, RP11-780M14.1, AC091492.2, RP1-102G20.4, AC104304.4, ZNF670, RP11-608O8.2, RP11-453E17.4, TSGA10, RPL21P32, ACKR4, EIF2S2P5, PP2D1, RAD51AP1P1, RP11-767L7.1, FCF1P7, RHBDD1, TSLIG2,
RP11-365D23.4, CBX5P1, RP11-529H22.1, SETP10, NPM1P29, RP11-311B14.1, PTTG2, LRRFIP1P1, SOHLH2, ANXA2P1, RP11-20O24.4, RP11-759F5.1, GJD4, AC006994.1, C3orf49, RPL5P13, PRDX3P4, VRK2, RPL23AP36, TTC21A, NDUFB4P1, RBM34, TXNP6, ZNF852, RP11-182I10.2,
SCFD2, HSPA8P19, ATAD2B, CATSPERT, DUTP1, B3GALNT2, C1orf50, HMGB3P9, OXNAD1, SERBP1P5, PFN4, RPL21P23, BCAS2P2, RP11-289A15.1, MTCO1P29, RP11-214J9.1, RP11-767N6.2, NAP1L4P1, HSPE1P25, AC007256.5, EVC2, ZFP69, RP11-586E1.1, HELQ, FTH1P24,
NBEAL1, HSPBAP1, GBP7, VPS26BP1, RP11-296O14.2, AHCTF1, BANF1P4, YBX1P3, FEZ2, PPP1R8P1, MFSD8, RP11-343H5.4, RP11-390G14.1, AC016577.1, REV1, ATP6V1G1P7, RPL6P2, HMGN1P8, RP11-203I2.2, ANAPC10, NUDT16L2P, GPATCH2, RP11-537I16.2, DCUN1D1, FTH1P20,
EEF1B2P7, ENO1P3, UBE2V2P4, RPL23AP17, AC140076.1, ACOX3, RIT1, LAMTOR5P1, TMEM87B, RP11-384A12.1, GDI2P2, ELOCP19, RP11-423E7.1, NMD3, RP4-706A16.3, PCNAP1, RP11-420C9.1, AC009302.2, AC019097.7, RP11-439E19.6, RP11-382D8.3, RP11-177C12.1, ZNF35, GAPDHP49, RP1-206D15.5,
RP11-641C17.4, SLC9C1, CCSER1, RP11-731J8.1, RP11-539G18.1, NPM1P39, TIGD4, GTF2A1L, PABPC1P1, RP11-588L15.1, MTND5P25, AC066615.1, MORF4L1P1, EXOC6B, YPEL5P1, RP11-392O18.2, PHB1P12, AC026248.1, RP11-157F20.1, TANK, B3GALNT1P1, VPS26AP1, RP11-123C21.2, AC007919.19, PTK2,
HTR5BP, NBPF2P, RP11-77O7.1, ATP1B1P1, RP11-334A14.2, ZFP69B, VPS8, SDCCAG8, RP11-312B8.2, RPL7P17, PHF7, RPL23AP30, RP11-211A18.2, AC016909.2, AC096921.2, MTND4P23, EEF1A1P25, TMPRSS11CP, GOLGB1, SUCO, AC073052.1, AC007016.3, FAM204BP, TBCAP3, RBM45,
RP11-641C17.2, NPM1P41, MRPS18AP1, AURKAP1, AC067940.1, RP11-386I14.3, RP11-46A10.6, AP000705.8, ZBTB8OSP1, TPM3P7, RP11-731D1.1, RP11-206F17.2, CEP63, RP11-142L1.3, RP11-182I10.1, RP11-568K15.2, RP4-700A9.1, CDIN1, PDHA1P1, FCF1P8, STK39, KLHL2P1, RP11-445J14.1, ZNF669
